GOBP_REGULATION_OF_SYSTEMIC_ARTERIAL_BLOOD_PRESSURE_BY_ENDOTHELIN
Homo sapiens, MSigDB 2026.2.Hs, GO biological process

regulation of systemic arterial blood pressure by endothelin

Exact source: GO:0003100

Members (5):
ECE1, EDN1, EDN2, EDN3, NOS3
